Organism: Homo sapiens
Source: DisGeNET, all sources (part 3 of 3)
Class: Neoplastic Process

Score below 0.1, mostly text-mined, continued:
ZNF366, BICDL3P, DNAJB1P1, PGAM5, NLRC3, DAND5, CRYGEP, SPRED2, ARL13B, SLC39A11, RDM1, ZBTB7C, TUBB, NAIF1, SLC25A43, RPSAP52, HIPK1, SFTA1P, CCNY, VWCE, SKA3, KDM1B, MSRB3, MCM9, LINC01018,
PCSK9, NPNT, TMEM196, TAB3, SGMS1, FDCSP, ADGRF1, IFNL3, STK32C, OR10A4, CLEC9A, FGF14-AS2, PRECSIT, KCNRG, SLC46A3, LINC00641, PICART1, CISD3, SIGLEC15, ZNF763, NWD1, ZNF326, CYP4V2, RPL34-DT, CTBP1-AS,
DOK7, CAGE1, LINC00174, SACK1H, PPP1R42, BRINP3, MAP3K20-AS1, ACER2, VSIG1, GLDN, ZNF677, GNAT3, GEN1, DNAAF3, TUSC2P1, SBSN, PEDS1, PEDS1-UBE2V1, TPTEP1, TIPE3, CCL4L1, HES5, MIR99AHG, VGLL3, TOB1-AS1,
LINC00668, CLMB, GTF2H5, MIRLET7A3, MIR105-1, MIR128-1, MIR129-1, MIR16-2, MIR196A2, MIR181A1, LINC00857, PSG8, PRDM16-DT, PIWIL3, LINC01191, PTCHD4, GIMAP6, EID3, BDNF-AS, RGMB-AS1, SAMD12-AS1, PGM5-AS1, CLLU1, HNP1, MIR323B,
MIR496, MIR519C, MIR526B, MIR518B, MIR524, MIR517A, MIR510, NPS, LEF1-AS1, MIR205HG, FLVCR1-DT, PURPL, CASC16, TPTE2P1, LYPD8, XAGE1B, ANXA8, XAGE1A, PAX8-AS1, SNORD76, SNORD104, MIR572, MIR573, MIR576, MIR579,
MIR593, MIR595, MIR621, MIR627, MIR635, MIR639, MIR641, MIR654, SNHG4, CARMN, ELOA3BP, SFTPA2, NUTM2B, TBC1D3, LOC730101, HRPT3, KTWS, MIR450B, MIR935, MIR936, MIR190B, GAEC1, ST8SIA6-AS1, ZNF667-AS1, IQANK1,
VPS9D1-AS1, FOXO6, HOXA-AS3, KDM7A-DT, HEY, MEF2B, MIR1231, MIR1258, MIR1253, MIR1202, MIR1303, BABAM2-AS1, FTX, FAS-AS1, NCRUPAR, MIR4317, MIR3140, MIR4295, MIR2909, MIR4286, MIR23C, MIR3619, MIR3662, MIR3940, MIR3666,
GAPLINC, SNHG18, LINC01088, APELA, GAS6-DT, PANTR1, DDX11-AS1, GIHCG, TTN-AS1, LINC00665, MINCR, VIM-AS1, LY75-CD302, DEL11P13, MIR4728, MIR4458, MIR1587, MIR4510, MIR4735, PARTICL, HIF1A-AS1, MIR5582, MIR5195, HEIH, HOXC13-AS,
LINC00210, COMETT, LINC01436, EZR-AS1, FOXCUT, PCAT7, SEMA3B-AS1, PCBP2-OT1, AK6, MIR6165, MIR6852, ZFPM2-AS1, GATD3B, LOC102724334, LOC102724560, LINC01638, MDC1-AS1, LOC107987479, PRAL, LNCRNA-ATB, H3P19, AANAT, ABCB7, ASIC2, ASIC1,
ACR, ACO2, ACP1, ACTA1, ACTBP2, ACTN2, ACYP2, ADCY3, ADD1, ADH1B, ADORA1, ADORA3, ADRA1B, ADRA2A, ADRA2C, AFA, ACAN, AIC, AK2, ALAS1, ABCD1, ALDOB, ALOX5AP, ALX3, AMBN,
AMPD2, AMT, AMY2A, ANCR, ANK1, ANXA4, APLP1, APOC1, APOC1P1, APOH, ABCC6, ARF3, ARL4D, ARHGAP4, ARHGAP6, RHOH, ARL2, ART3, ASGR1, ATP1A3, ATP2B3, ATP2B4, ATP4B, ATP5F1C, ATP5F1E,
ATP5PF, ATP6V0C, ATP6V1C1, ATP6AP1, AZU1, ADGRB3, BBS2, BCAT2, HCN2, BDH1, CFB, BFSP1, BPHL, BST1, C3AR1, C4BPB, CAPN5, MPPED2, MYRF, CA4, CA5A, CA7, CA11, CACNA1A, CACNA1B,
CACNA1E, CACNB3, SLC25A20, CAMK4, CAMK2B, CAPS, CAPZA1, CAPZA2, CAPZB, CASP4, CATR1, CBLB, CBR3, CCKAR, CCNT2, CCT6A, CD1B, CD3D, CD3G, MS4A3, ENTPD2, ENTPD3, LRBA, CDH7, CDH8,
CDH10, CDS1, CEBPE, CETN2, CFL2, CHAD, RCBTB2, CHAT, CHD3, AKR1C4, CHRM1, LYST, CHRNA1, CHRNA3, CHRNA5, CHRNB4, CKMT1B, CLK2, CLN3, CLPTM1, CNGA3, CNN3, COL4A6, COL5A2, COL6A1,
COL7A1, COL9A1, COL9A2, COL12A1, SLC31A2, COX4I1, COX6C, COX7A2, CPA1, CR1, CRAT, CREBL2, HAPLN1, CRYBB2P1, CRYM, CSN1S1, CSNK1E, CSNK1G2, CSNK1G3, NCAN, SLC25A10, CST2, CSTF3, NKX2-5, CTBS,
CTNNA1P1, CTRB1, CTSV, CYBA, CYLC1, CYP2A7, CYP3A7, CYP2F1, CYP21A1P, DGKB, DAO, DBP, DCTN1, AKR1C2, DDOST, DEFA1, DEFA3, DGUOK, SEPTIN1, DLG3, DLST, DLX1, DNA2, DNAH9, DNASE1L1,
DNASE1L3, TRDMT1, DOCK2, DOCK3, DPYS, DR1, DRD1, DRG2, DSG1, DTX1, DUT, E4F1, GPR183, ECH1, EDN2, EEC2, EEF1B2, EEF1D, EFNA4, EFNA5, CELSR2, MEGF6, MEGF9, EGI, EGR4,
EHHADH, EIF2S1, EIF2B1, EIF4EBP2, EIF5, CELA1, SERPINB1, ELAVL4, ELF1, ELF2, EML1, EMX1, EN1, EPB41, EPHX2, STX2, EPRS1, ERF, ERH, FBL, ETFB, EVI2B, EXTL1, EXTL2, F7,
F8, FABP6, FANCB, FAT2, FAU, FCER1G, FCN1, FCP1, FDX1, FGF6, FGF11, FKBP1AP1, FKBP1AP2, FKBP1AP3, FKBP1AP4, FKBP2, FOXI1, FMO5, FRA6F, FRA10B, FRA14B, FRA16B, FRAXB, FSHB, CENPI,
FUT2, FUT6, GAA, GABPB1, GABRA1, GABRA3, GABRD, GABRP, GAGE6, GAGE7, GALK1, GALT, GAMT, GARS1, GAS2, GBE1, GBP2, GBP3, NR6A1, GFPT1, GFRA3, GGCX, GGT7, GH2, GJA5,
GJA8, GJB5, GLRA2, GMFB, GNA15, GNAI1, GNAI2, GNAO1, GNB2, GNB3, GNG4, GOLGA2, GOLGB1, GP1BA, GPM6B, CMKLR2, GPR34, FFAR1, GPS1, GRIA1, GRIA2, GRIK4, GRIN1, GRIN2B, GRIN2C,
GRM6, GRM8, GSM1, GSPT1, GSTM4, GTF2H2, GTF3A, BRF1, GTF3C2, GUCA1A, GUK1, GYPB, GYPE, GYS2, GZMK, H1-2, HBZ, SERPIND1, HCFC1, HCL2, HCRTR1, NCKAP1L, CFHR1, HGFAC, HK3,
HLA-DQB2, HLA-DRB2, HLA-DRB3, HLA-DRB4, HLA-DRB5, HLA-F, HMGCS1, HMOX2, FOXA3, HNF4G, SLC29A2, HNRNPF, HOXA6, HPCA, HOXB4, HOXC4, HOXC11, HOXC13, HOXD4, HOXD8, HPX, AGFG2, HRES1, HSD17B4, HSF2,
HSPA6, HSPA7, HSPE1, HTR1B, HTR2A, HTR2B, HTR3A, HTR4, HTR7, HUS1, ICA1, ICAM2, MRPL58, IDH3A, IFIT1, IFNA8, IFNA10, IFNGR2, IFRD1, IGHG1, IGHM, IGLL1, IL12RB1, IMPDH2, INPP1,
INPP4A, INSL4, INSRR, ITGB8, ITIH1, ITPKA, JBS, KARS1, KCNA10, KCNB1, KCNJ1, KCNJ8, KCNJ12, KCNK2, KCNN4, KIF3C, KIF5C, KIR2DL1, KIR2DL3, KIR2DS4, KLKB1, KPNA1, KPNA3, KPNA4, KRT4,
KRT6B, KRT31, KTN1, LAD1, LAMA5, LCP1, LCT, LGALS2, LIPC, LIPE, LMAN1, LMX1B, LORICRIN, LOXL1, IRAG2, LRP2, LY9, MAGEA9, MAGEA10, MAGEB2, MAK, MAN1A1, MAN2A1, MAOB, MATN2,
MBNL1, MCF2, MDFI, METTL1, MGAT2, MLN, AFF1, MLLT3, MN1, MOG, MPP1, MPP2, MSD, MSRA, MTF1, MTM1, MT-ND4L, MT-ND5, MYO1F, MTNR1B, NR4A2, MX1, MYBPC1, MYF6, MYH6,
MYH8, MYH10, MYL1, MYL2, MYO1C, MYO1D, MYO5B, MYO6, PPP1R12B, MYT1, NACA, NAP1L4, NARS1, NASP, NCK1, NDP, COXFA4, NDUFB2, NDUFB6, NDUFS1, NEFM, NEK1, NFATC4, NFE2L1, NFIX,
NFKBIE, TONSL, NHLH2, NME3, NQO2, NMT1, CNOT2, CNOT4, NPPC, NPY2R, NRGN, NRL, NTF4, OAP, OAS1, OAT, ODF1, OMD, OMG, OMP, SIX6, ORC1, ORC5, SLC67A1-AS, ORM2,
OSBP, OVOL1, OXCT1, PABY, FURIN, PAFAH1B2, PAK3, PAX4, PDCL, PCDHGC3, CDK18, PDCD2, PDE2A, PDE3A, PDE3B, PDE4C, PDE6D, PDE6H, PDE7A, PDE8A, PDK3, PEPD, PEX14, CFP, PFDN1,
PFDN4, PFKFB1, PFKP, PGAM2, PGGT1B, PGM1, PHB1P1, SERPINI1, SERPINB13, PIGH, PIK3C2A, PI4KA, PKLR, PKHD1, PLCG2, PLIN1, PLN, PLOD1, PLP2, PLS1, PLTP, PMM2, PNLIP, POLR2C, POU3F1,
POU5F1B, PPIC, PPP1CB, PPP2R3A, PPP2R5A, NPY4R, PRELP, PREP, PRKAG1, PRKAR2A, PKN2, PRKCQ, PRKCSH, PRKG2, MAPK10, THAP12, PRKY, PRM1, PROC, MASP1, TMPRSS15, PSG5, PSMA2, PSMA4, PSMA5,
PSMA6, PYY, PSMC4, PSMC5, PSMD3, PSMD8, PSMD12, PTGIR, PTGIS, TWF1, PTPRH, PTPRN2, PTPRZ2, PTS, RAD1, PEX19, ALDH18A1, PCYT2, RAB5B, RAD51D, RAP2A, RBMS2, RBMY1A1, RBP3, RCN1,
RCVRN, REG1B, RELB, RENBP, RFC2, RFX2, RFXAP, RGS1, RGS4, RGS10, RGS16, RHAG, RHCE, RHEB, RIEG2, RLBP1, RN7SL1, RNF4, RNU2-1, RNY1, RNY3, RORB, RORC, RP9, RPA3,
RPE, RPL3, RPL5, RPL7A, RPL8, RPL11, RPL28, RPL37, RPL37A, RPLP2, RPS2, RPS3, RPS4X, RPS9, RPS11, RPS14, RPS15, RPS18, RPS25, RYK, SORT1, VPS52, SAG, ATXN2, ATXN8OS,
CLEC11A, SCN3A, SCN8A, SCNN1B, CCL3L1, SELENOW, SETMAR, SRSF4, SRSF6, TRA2B, SH3BGRL, SH3GL1, ST3GAL3, SIM1, SKIC2, SLAMF1, SLC1A1, SLC6A3, SLC6A7, SLC7A1, SLC9A5, SLC11A1, SLC12A1, SLC15A1, SLC15A2,
SLC16A2, SLCO2A1, SLCO1A2, SLC22A4, SLC22A5, SLIT1, SMARCD2, SMPD2, SUMO2, SNRNP70, SNRPA, SNRPA1, SNRPB, SNRPE, SNRPG, SON, SP3, SPAG1, SPAST, SPP2, SPRR3, SPTB, ITPRID2, SSR3, DENND2B,
ST8, STAT2, STAU1, ELOVL4, STK10, STRN, STX3, STX4, STXBP1, STYX, SULT1A3, SULT1C2, SUPT5H, SUPV3L1, SURF4, SVIL, XCL2, SYN2, TAC3, TACR3, TAL2, TARBP1, TBCA, TBX15, TRGC1,
TFDP2, TFR2, TCHH, THOP1, TIAL1, ICAM5, TM4SF4, TSPAN4, TMF1, TNP1, TNR, TPD52L1, TPH1, TRC-GCA24-1, TRE-TTC3-1, TRHR, TRO, TRPC3, TRPC4, TRPC5, TSN, HIRA, UBE2D2, UBE2E2, UBE2G1,
UBE2H, UBE2V2, UCHL3, UCP3, UGT2B4, UGT2B15, UMOD, COL14A1, UPK3A, UQCRC2, UTY, VBP1, VDAC2, VDAC3, VPREB1, WNT2B, XPNPEP1, YES1P1, YWHAB, YWHAG, SF1, ZFY, ZNF23, ZNF24, ZNF70,
ZNF84, ZNF90, ZNF91, ZNF157, RNF112, RNF113A, ZNF215, SLC30A2, MAP3K12, DNALI1, LAPTM5, CSDE1, PCAP, PXDN, MALL, FZD5, IFRD2, CRSA, EOS, SLC39A7, HSD17B8, LAP, LST1, HBFQTL2, NTT,
EPM2A, FZD3, KAT6A, NUP214, STAM, MLF2, ALX1, PABPN1, PWAR5, CHRNE, WT4, COIL, MADCAM1, GDF5, CLTCL1, ZRSR2, UBL4A, USP9Y, CDC45, FZD9, H2AC14, H2AC18, H2AC20, PIP5K1A, SOX14,
ANXA9, STX7, BFSP2, SOAT2, NSMAF, DUSP11, DOC2B, TPST1, TEAD2, CDC42BPA, GALR3, PKP4, CNTNAP1, NIPSNAP1, ITGA10, GCM1, CYP4F2, YBX3, CPZ, COPS3, CAMK1, AGPS, MAPKAPK5, CDC14B, THOC5,
AKR7A2, PRKRA, TMEFF1, RGS20, SLC25A12, RDH16, PLPP1, PLPP2, PDE8B, RFXANK, HSD17B6, RTCA, LAMTOR3, DDX3Y, EIF3F, EIF3G, SLC4A4, EIF4G3, STX11, KRT36, DGAT1, B3GALNT1, TNK1, TRADD, CTSF,
RNGTT, ADAM21, ADAM6, CDS2, PABPC4, MPDZ, SIGLEC5, PSPHP1, RGS9, FBP2, SCEL, CREG1, IL18RAP, CDKL1, FGF17, FGF16, LIN7A, ASAP2, LDB1, MCM3AP, EIF2B4, EIF2B2, EIF2S2, BUD31, MTMR3,
CPNE1, AP1S2, CACNA1G, SNURF, SKAP2, CDK5R2, MGAM, CHRNA6, PLOD3, PGLYRP1, TNFSF18, KALRN, HAP1, MAP3K14, TAAR5, UBE2M, PSTPIP1, SLC7A7, SLC7A6, PAPSS1, SYT7, CLDN10, CLDN8, TMSB4Y, MTMR7,
ATP6V0D1, SLC16A6, PDLIM1, PRPF3, NEMF, CTDP1, SLC28A2, DGKI, BUB3, REPS2, DDX21, LRRFIP1, UBE2L6, GCM2, GPR50, DHRS3, STK17B, CYTH3, GPR37L1, SRSF11, NREP, TRIP11, B4GALT5, VAMP3, UBE4A,
ITGBL1, KIF3B, PPT2, TM9SF2, LIPG, SLC22A13, TGFBRAP1, CD101, STOML1, SELENOF, LPXN, TMPRSS11D, TJP2, HAND1, ECEL1, CHST2, MED23, MED7, GGPS1, HOMER1, PICK1, SH3BP5, PCYT1B, THEMIS2, MED20,
CABP1, SLC25A27, MYOT, SPTLC2, SCAMP1, BAG2, TP53I11, TP53I3, HPCX, CDC42BPB, SOX13, IER2, VPS9D1, RAB36, CLCA3P, SH3PXD2A, PPM1F, ZNF516, CEP135, LPIN2, SAFB2, EIF5B, PHF14, FAM53B, NUP93,
CROCC, TRAM2, PUM1, RIMS2, USP6NL, AQR, NOS1AP, RAB11FIP3, SECISBP2L, CCP110, RIPOR2, STARD8, MLEC, LZTS3, KIAA0513, SUSD6, JADE3, ATG13, TM9SF4, SERTAD2, MRPL19, TOMM20, SCRN1, SFI1, GIT2,
ARHGEF11, HEPH, ELMO1, KIAA0753, CEP350, MED24, TOMM70, TLK1, DDX46, WASHC5, UBAP2L, SV2B, SRGAP3, KLHL21, AP5Z1, G3BP2, ARHGAP44, IQSEC1, PUM3, GOLGA5, HS3ST1, MED13, NUP153, CLEC2B, SLC12A6,
KCNE2, NR2E3, KCNE3, TANK, PIGK, GJC1, NR1H3, SCAMP3, MUC12, DPP3, SNUPN, GPC6, ARPC1B, PPIF, HIPK3, ACTR1B, RASGRP1, FRY, CELA3A, AKAP9, AASS, LPCAT3, CHST4, SLC25A15, DHRS9,
SORBS3, LHFPL6, MPHOSPH10, TOPORS, DDX39A, SSX3, PRG4, STX6, RCAN2, HNRNPR, SPRY3, STAM2, SF3B4, ZMPSTE24, PRSS16, BCAS2, RGS19, TRAIP, KATNB1, ZNF267, TCIRG1, SMYD5, SIRPB1, IRAG1, TRIM22,
ABCA10, ABCA9, ABCA8, HMG20B, MICU1, BTN3A3, SYCP2, SCML2, PEMT, SPAG11B, RAPGEF3, NSA2, TIMM17A, TAB1, BAIAP2, SLC30A9, PIBF1, ZNHIT1, TADA3, ATP5PD, EIF3M, MIR9-1HG, VAT1, SEMA6B, SEMA4F,
APPBP2, FBXW10, DEAF1, NOP56, RNASEH2A, RABAC1, CCT2, USP16, CDC42EP3, PAICS, POLR3G, MYL12A, LEFTY1, SCGB1D1, KHDRBS3, CGRRF1, RRAGA, B3GNT2, CLDN16, FUT9, GMEB1, CERS1, TCFL5, STAG3, RBBP9,
RAI2, MASP2, KLRA1P, AHCYL1, SRSF10, ARPP19, ARPP21, WDR4, ENTR1, STARD10, UTP14A, PDE10A, RUVBL2, CYP46A1, SLC26A1, USP20, ME3, PROKR1, DHRS4, EDAR, PAPOLA, COPS8, DBF4, APOBEC2, MORF4L1,
GPR75, C11orf58, HNRNPA0, SERINC3, PNRC1, IFI44L, YWHAQ, RAB32, CCNI, GCN1, SPINK5, TLK2, RAB35, LILRA2, RBPMS, GTF2A1L, STON1, GUSBP14, ABHD2, CNTRL, CYB561D2, RER1, ADAM29, ADAMTS13, CACFD1,
ADAMTS5, PRSS23, ATE1, BTN3A2, BTN3A1, RCAN3, POLR3A, PWP1, TBC1D8, CDC37, ERLIN2, SOX21, ZNF277, TREH, SLC2A6, POLI, AKAP10, DDX20, DUSP10, POLG2, PMF1, ZHX1, SLC6A14, XPOT, SP140,
KLHL2, PNKP, SLCO2B1, VSIG4, GABARAP, TFEC, IKZF3, MRAS, MTF2, RNF44, RAB11FIP2, FRMPD1, LMTK2, CHSY1, ZNF365, SBNO2, RALY, KIFAP3, MSRB2, SEPHS1, SNW1, CCT5, PAXIP1, TCF25, DIP2C,
ACIN1, SV2C, CEP131, LIMCH1, PDZRN3, SAMD4A, ZNF292, MYT1L, ENDOD1, NMNAT2, GGA2, MYCBP2, ERC1, ZC3H13, NFASC, TOGARAM1, SMC5, MAST2, ANKLE2, TTLL12, METAP1, DIP2A, MESD, LARP4B, PSME4,
GSE1, ATP11B, FAM168A, PMPCA, ARL6IP1, PRRC2C, TBC1D1, NBEAL2, FBXO28, PLCB1, ARC, PACS2, BOP1, MCF2L, EXOC7, SMG6, ATMIN, ACSL6, SIN3B, NCAPD3, RPGRIP1L, TTC28, WDR7, SMCHD1, PSD3,
ARHGEF12, LARP1, PUM2, SRGAP2, MAU2, SPECC1L, SIK3, ZDHHC17, ADNP, COTL1, NCS1, ZFPM2, NOMO1, ITGB3BP, TDRD7, GPR161, RHOQ, CELA3B, OTP, SF3B3, MACF1, ZFYVE26, SLC39A14, ANP32D, RPL13A,
PIK3R5, SLC16A8, MAPK8IP2, RBFOX2, SEZ6L, TSPAN15, GTPBP4, CLDN14, CDC42EP4, ZMYND8, SH3BP1, RUSC1, PRND, RABGAP1, LY96, RAB38, PRKD3, KCNE4, C3CER1, BHMT2, PISD, FLRT2, BRD1, POTEH, BCL2L13,
NAA80, CLDN15, FJX1, PRPF6, CBY1, RAB3GAP2, VAX2, RHBDD3, TAFA5, NOCT, ARIH1, MTO1, BACE2, FBXL2, TXN2, NBPF14, TMT1A, MOB4, PARM1, ARMC8, DCAF12, CATSPERZ, USP49, RPL36, MPC2,
CHRDL2, PAMR1, INTS7, MTHFD1L, RTTN, NELFB, ZDHHC5, GEMIN5, TSLIG3A, TPGS2, ADGRA2, ULK3, RNF167, C2CD3, TENM4, UPF2, TMEM98, ACOT11, ZNF451, AUTS2, ANKRD17, RAI14, MYRF-AS1, DCAF4, SZRD1,
WSB1, TTLL3, RGS22, SENP3, FBXL3, B3GAT3, OPTC, FBXO25, TSPAN17, FBXO6, FBXO3, HIBCH, VPS33B, PLA2G2D, CLDN17, PLEK2, CNNM4, CNNM3, HEYL, TIMM9, OSTF1, VCX, SNORD47, SNORD44, RNU6-6P,
NBEA, PABPC1, FETUB, CYFIP2, NPTN, UTP25, B9D1, ST6GALNAC4, EIF2AK1, PDE7B, CPNE7, KCNH5, SALL3, SIGLEC8, VPS4A, C5AR2, GPKOW, GPR162, TNFRSF21, HPLH1, VENTX, RND1, CRCP, ANGPTL3, GOLIM4,
EIF3K, UTP20, PCSK1N, KCNMB4, DESI1, PPP2R3B, IGHV3-21, CDH19, TRDJ1, TRDD3, TRDC, TRBV16, TRBV7-9, TRAV10, TRAV4, IGLJ3, IGKV3-20, CCDC22, TMEM176B, DCPS, BZW2, TMPRSS11E, NTMT1, COMMD5, MRPL13,
SLC43A3, ZCCHC4, ZC3H7A, C1GALT1C1, FHOD1, CLEC2D, LGALS13, ZDHHC8, VPREB3, REPIN1, TFCP2L1, UBN1, ANAPC2, STRN4, CPSF1, TRA2A, HOOK2, EPN1, DSE, PURG, SERTAD3, PDZRN4, MRM2, MDFIC, SLC39A3,
SLC2A8, BICRA, TNPO2, SH3KBP1, SPANXA1, HUNK, CXXC1, NT5C, CD209, EHD3, EHD2, PIK3R4, CDR2L, PLA2G3, MINK1, CHST11, IL20, GALNT9, CUZD1, ZFTRAF1, ANO7, MBL3P, NEUROG3, IGK, IRX4,
HP1BP3, HDGFL3, TAS2R16, TAS2R14, DHH, STMN3, TCO, TMED5, EXOSC3, ISOC1, FIS1, VPS36, FAM135B, MEMO1, APIP, CRYL1, TNNI3K, KLHL5, METTL9, HSD17B12, JPT1, AADAT, MYO15A, HSD17B14, DCXR,
TCEAL9, ZNF639, CDKN2A-AS1, ZDHHC2, DUSP13B, COPZ2, PAIP2, RNF181, TBC1D7, KLF3, MAPKAPK5-AS1, DNAJC27, IER5, SCAND1, BFAR, GMPR2, CD320, SLC15A3, FKBP11, SLC22A17, GASK1B, PHF21A, RSRC1, MEX3C, KRT76,
ZNF117, ERVH-4, HOOK1, POMP, UCHL5, AIG1, COMMD10, TRAPPC4, RNF138, NAT8B, NOP16, RTCB, NELFCD, ETV7, LARS1, ANAPC11, CINP, LGSN, RAB6B, TDP2, UFM1, PCF11, ERGIC3, NSG2, MRPL48,
TMBIM4, FKBP7, ASB4, TPPP3, CPSF3, CYB5R2, CYB5R1, DNAJB11, CD244, MYOZ2, TUBA8, NUP54, MBD3, ADAM22, BCO1, S1PR5, P2RY13, IL20RA, CDHR5, CPSF2, YBEY, SETD4, FAM3B, GSAP, MRPL39,
UNC93A, SLC38A2, NLGN3, YIPF1, SSH1, SASH3, RIN2, MOV10L1, FBXW5, MIEF1, RNF216, UGT2B28, CPVL, ADAMTSL4, RHOF, APBB1IP, CCHCR1, CRCT1, EPB41L4B, UGT1A10, UGT1A8, L1TD1, UGT1A9, CCNJ, ARL15,
PARP14, UGT1A3, P4HTM, MARCHF5, TMED9, KLHDC4, ROPN1, TRPM4, MED18, MBTD1, GIPC2, GATAD2A, SWT1, NXPE4, VPS13C, APTX, SIDT1, ANKRD49, GDPD2, MS4A12, CC2D1A, BLTP3A, NSUN2, SLC66A1, DUS2,
RASIP1, LIME1, DUSP23, ODAM, UCKL1, CT55, TTC12, TMEM132A, INTS11, SLC25A38, HCFC1R1, ANKRD40CL, PID1, FKBP14, TYW2, EPN3, SUSD4, DET1, RNF31, OXR1, TAPBPL, SOBP, SLFN12, UBR7, MTPAP,
MSL2, SMG8, RIF1, APPL2, ZNF532, SBNO1, DPPA4, P3H2, LRRC1, SLC38A7, NEIL3, MRGBP, TMEM40, PPP6R3, ZNF444, DRAM1, SYNJ2BP, GIMAP5, CHDH, STK32B, PIDD1, ETNK1, MACROH2A2, TRIM36, SUPT20H,
CHRNA9, UBE2Q1, MED29, VEZT, OTUD5, RNPC3, DDX60, KIF21A, VPS50, PRR5, AMBRA1, ZNF692, RNF126, PRPF40A, DDX27, MFN1, RABL6, PACS1, FRMD4A, IARS2, POLR3B, IPO9, POLR3E, ASF1B, INTS13,
BTBD7, DNAJC11, ARFGAP1, COA1, AP5M1, CCAR1, TMEM184C, SEPTIN11, OGDHL, CDC50A, IFT122, NGLY1, DEPDC1B, TRERF1, ALLC, VPS11, DCAF6, UBAP2, PPP2R2D, CISD1, USE1, ACTR10, SLC22A11, WSB2, ZKSCAN7,
MESP1, UNC45A, THSD1, KMT2E, RNF114, ANGPTL8, ERBIN, LANCL2, KLHL9, KLHL7, SMG9, PCDHGA9, PCDHGA7, PCDHGA3, PCDHB3, PCDHA4, TEX14, RNF17, GSDMC, BTNL2, CRTAM, CTNNBL1, LRRC8A, CPXM1, BEX4,
SLC7A10, TRPV5, DNAJC12, TWNK, SUCNR1, SAR1A, FMN2, KCMF1, TM9SF3, TCIM, STARD7, SEMA3G, BMAL2, ENY2, OLFML3, MFF, PRTFDC1, OTUD7B, ATXN7L3, CEACAM19, PRDM9, PRDM11, POGLUT1, PSMG2, UTP3,
KNL1, AVEN, ANO2, KMT5AP1, TRPC7, CAMK1D, LPAR5, NUP107, GJC2, ZNFX1, CORO1B, ACTR3B, SLC39A10, RALGAPA2, ADAMTSL3, MCOLN1, SPRYD7, THAP11, LYRM2, TSE2, PBXIP1, JPH3, TTYH1, CLTRN, ABHD6,
MIF4GD, PLEKHG5, REXO1, TBC1D24, GRAMD1B, NLN, NLGN4X, GPR158, SERINC1, RPTOR, KCTD16, NUFIP2, MICAL3, NLGN2, USP35, ZNF471, ARHGAP21, CRAMP1, SYT13, ZNF687, JCAD, ERV3-2, TSHZ3, VPS18, SHROOM3,
DPP10, LRRN1, GRAMD1A, RNF213, CHD8, USP37, CWC22, GBA2, SEMA4G, MARK4, SUGP1, GATAD1, HES4, RAP2C, CYP4F11, ZNF410, CADM3, SRPRB, IL22RA1, HIVEP3, PRDM12, PRDM13, TSKS, EXOC4, HAPLN2,
NIF3L1, IGAN1, ATG101, CELF6, SMAP1, BCAN, PKNOX2, THADA, UBE2O, SLC17A9, CHTF18, CIDEC, MYO1G, MMP27, NPAS3, C19orf33, SLC28A3, MCCC2, SMOC1, ELSPBP1, TMBIM1, SLC39A8, RRAGC, FN3K, IFIH1,
PDF, DIO3OS, NCAPG, POPDC3, MMS19, MLST8, RNF25, NFKBIZ, ARHGAP9, SIL1, GREM2, CDH22, ARAP3, MTMR14, INF2, POLR1E, SUDS3, CLEC7A, TTTY15, MOSPD3, CSRNP1, CTAGE1, WDR13, CCDC136, PARP12,
GAREM1, ILRUN, CERK, RBM15, CRTC3, GINS3, RMND5A, NMNAT1, ELOVL1, ETNPPL, TUT1, NABP1, METTL4, AGXT2, CENPH, MRPL41, TMEM135, ZFP69B, UBE2Z, BRD9, CAPRIN2, ZSCAN18, ZBTB10, DLK2, DDRGK1,
CYP4F12, SLC2A11, OTUB2, PRR14, CYREN, LRFN4, AUNIP, VKORC1, NABP2, MLPH, SLC25A23, DHX58, PLEKHF1, GNPTAB, TTPAL, BRCC3, NOX5, HAUS3, LRRC2, NKAP, SPAG16, RNF128, CEP97, TCTN1, ACSS3,
SNRNP25, PPP1R3B, VEPH1, ZNF322, GALNT12, ZNF668, ELMO3, TXNDC15, MYH14, RERGL, CARF, SLTM, ARHGAP28, METTL8, NAA40, SLC68A1, TLCD3A, TCTN2, UBA5, ZC3H14, DSN1, SVEP1, STN1, DOCK5, RMI1,
WWC2, UBTD1, PANK2, SEMA6D, TRPM3, CEBPA-DT, ADAMTS20, LCAL1, PIF1, CCDC170, SPSB1, FUZ, CHD9, ARMC9, NAA50, SLC35F5, HSD3B7, TRABD, FLAD1, SPHKAP, SP6, ADAM33, KCNIP4, TRAF3IP3, ESX1,
SLC44A4, LY6G6C, THAP7, KDM7A, MOB2, ITFG1, GDPD5, FBXO38, TDRD3, STMN4, VOPP1, YJU2B, TRIM8, SNX27, ANP32E, CAB39L, UNC93B1, TSC22D4, CCNL2, AMN, PPP1R14C, TRIM7, ADAMTS12, SLCO5A1, NETO2,
TRIM56, ST6GALNAC5, MED25, SLIRP, CABLES2, SCRT1, CHST9, COG3, GPR101, TMUB1, RTP3, TMEM47, CCM2, SLC4A9, CALN1, GRWD1, TAS1R3, RBP5, SETDB2, ROPN1L, ATAD3B, BCO2, MIXL1, PRSS27, KCTD10,
HASPIN, TATDN1, RACGAP1P1, SLC4A11, TSSK6, SPNS1, KREMEN1, DTNBP1, TEX35, MYCBPAP, PRAM1, CEP78, SLITRK6, HSDL2, BTBD10, PRXL2A, VMA22, ELOF1, COXFA4L3, RAB11FIP4, BRSK1, LCOR, ZMAT1, SLX4, MEGF10,
FBN3, JPH4, NKX6-2, PLPP5, MCM8, ACSS1, SANBR, PARD6G, LCS1, ZGPAT, NTNG2, SLITRK2, DGAT2, GLYR1, RNASE7, DPY30, RETNLB, SLC9A7, LOXL3, COX4I2, GPT2, LNX1, HDGFL2, PCGF1, C19orf48P,
GPAT3, RTN4IP1, LMNB2, FCRLA, ZNF503, KLHL22, PTPN5, ZC3H10, LINGO1, ARHGEF39, AOPEP, LRP11, PPP1R15B, LINC01101, CORO6, MAEL, IGSF21, TOX2, ATG4D, FRMD5, COX14, RBM17, BAGE4, KRT88P, SHANK3,
ALG2, RGS8, EAF1, SLC22A16, ZIC5, SSH2, SELENOI, KCNK17, ATG16L2, TRIM15, FATE1, DYNC2I2, KLC4, PHLDB2, EMILIN3, TP53I13, TGIF2LX, CTU1, MED30, TMEM41A, IFT20, GADD45GIP1, MLIP, SHF, AOC4P,
SEC11C, SPOCD1, ESAM, CCDC34, ACBD5, ISX, COL23A1, RSAD2, PLXNA4, NEXN, SMDT1, YTHDC1, NEK9, ZNF300, OXNAD1, LINC01278, TMEM129, GORAB, NAF1, MOB1B, TIMM50, DTD1, ARRDC1, OTOP2, BPIFB1,
ZNF276, REEP6, MARCHF9, NT5C1B, PKHD1L1, DMKN, IGSF8, SYCE1, ZFAND4, ST7-OT3, CGB7, HSPB9, ORMDL3, OPN4, CEP41, MYL12B, LARP4, KLHDC7B, SLC35A4, LINC00310, LINC00313, SLC2A13, NMTC3, MBD6, CSMD3,
SLITRK1, GALNT13, SCAND3, OSBPL7, OSBPL8, FBXO17, FCRL3, GBP4, TENT5B, DHRS1, DIRC1, CYYR1, TGM7, PANX3, RBP7, TM4SF18, TOP1MT, OLIG1, NIBAN1, MRGPRD, RPL39L, HSPA12B, CLRN1-AS1, DACH2, SCGB3A2,
SH2D1B, SSX2IP, PARD3B, PIK3AP1, ANKRD22, FAT3, CYCSP25, SDR9C7, SLC15A4, GTSF1, FGD4, FOXN4, CHDM, TDRD9, ANKRD9, ADSS1, SOCS4, JDP2, TC2N, MTFMT, DNAAF1, DCUN1D3, ZG16B, TMEM219, USP43,
B4GALNT2, SPACA3, SLC43A2, BACC1, ZFP3, RN7SK, TBC1D16, SNHG29, MFSD12, WTIP, NR2C2AP, PLK5, TCHHL1, DMBX1, GJB4, C1orf87, NAXE, TSHZ2, SIRPD, PROKR2, ZNF280A, LYG1, TAF8, ICA1L, FAM168B,
REG3G, SGPP2, ZFAND2B, CHCHD4, DCBLD2, LRRC15, SPATA18, TMPRSS11B, IL31RA, STXBP5, C6orf141, HUS1B, MUCL3, ADHFE1, PTRH1, PIP5KL1, TAF1L, BEND2, FUNDC1, ACTRT1, TCP10L, MYL6B, ZNF358, CHODL, DEFB104A,
MROH8, ADAMTS14, NANP, ISM1, ZNF280B, STK35, EIF5AL1, MUC15, SESN3, TTC36, PLEKHA7, SPTY2D1, PRICKLE1, OVOS2P, ZNF664, KRT80, FBXL14, LINC00355, LINC00239, MDP1, TTBK2, CMTM2, SSTR5-AS1, GSG1L, TOM1L2,
QTGAL, RBFOX3, TCAM1P, KIF18B, RUNDC1, EME1, PROCA1, TMC8, LINC00526, LYPD4, ILF3-DT, ZNF583, TICAM1, PHF13, FAM163A, B3GALNT2, SLC60A1, GLIS1, RC3H1, WFDC5, ANKRD30BP2, LIPI, AIFM3, HORMAD2, SATB2-AS1,
COMMD1, SEPTIN10, ZNF385B, LRATD1, UPP2, PPM1L, XXYLT1, NEK10, CNTN4, FAM53A, SLC38A9, MARVELD2, BTNL9, SLC2A12, NKAIN2, AMOTL1, LINC00689, GIMAP8, ZNF746, SBDSP1, RDH10, ESCO2, SLC7A13, TMEM74, REXO6P,
MOSPD2, AWAT1, USP51, NKX2-3, SLC35G1, FITM1, MDGA2, DNAAF4, FBXO39, C18orf54, ZNF296, APOBEC3H, DNAJB8, XIRP1, ZBTB49, RBM46, SGMS2, MIER3, LIX1, ZNF92, SPIN3, LINC00858, COMMD6, PSORS1C2, ADAMTS15,
ADAMTS16, GSX2, NLRP6, MGR1, B3GNT6, RLS1, EMX2OS, RMST, ANO6, SNAI3-AS1, TMEM201, CYP4Z1, SLC5A9, TXLNA, PLD5, SPAG17, TMEM17, RPL22L1, FBXO45, KLHDC8B, ARHGAP27, SAMD14, LINC00504, LINC01554, ADAM32,
ANO5, USF3, SLC36A1, YPEL4, TMEM26, ENKUR, RTKN2, HYLS1, TBCEL, SPATA19, CCDC83, SKA1, OTUD1, FABP5P3, SLC16A9, FAM171A1, ZUP1, FAM162B, ADGRF5, ARMC12, LEMD2, RBM24, LINC00518, GPC2, VSTM2A,
PRR15, LRWD1, SACK1B, SCUBE3, NKAPL, SPDYA, ATP6V0D2, TXLNGY, NEIL2, FNDC5, PRR14L, IPMK, ZDHHC20, YTHDF3, CACNA1G-AS1, LINC01342, SLC41A1, LINC00957, TAC4, MCOLN2, NAPSB, TCERG1L, WDR72, KANK3, FRMD3,
ARHGAP30, GCSAM, NEGR1, SHPRH, ANKS4B, NPCA1, SVIP, MAGI3, PYDC1, TIPRL, HS6ST3, MDGA1, IFNL2, PDCD4-AS1, P4HA3, KLHL35, SLC39A5, MORN3, KSR2, MUC19, CHAMP1, TSEN54, LINC00324, KANSL1, SLC13A5,
LAMA1, DYNAP, WDR62, RUSC1-AS1, BTBD8, C20orf204, AATBC, MIF-AS1, ALKAL2, DUSP28, EPHA6, FBXW12, DPH3, INTS6P1, HCG22, STON1-GTF2A1L, TRARG1, EIF4E3, BPIFA4P, POTED, CCDC85C, DDX51, MT1DP, SERPINA9, SNAI3,
GLM4, S100A7A, HSR, LUZP2, TMEM225, TMEM119, LINC01089, JMJD8, ASB16-AS1, ENPP7, LINC00667, MYPOP, LINC01139, DEMA1, CCDC158, ASPNAT, ARSI, RTL5, SIAH1P1, NANOS1, ANKRD33, RD3, CYCSP51, FCRL6, NMRAL2P,
MCIDAS, ZFP57, CAVIN4, H3P44, SERINC2, ANKDD1A, ARPIN, LINC01193, CFAP100, PLET1, C6orf58, RAET1G, SLCO4C1, KAAG1, RGSL1, ZNF233, DPPA3, PCNAP1, CYCSP38, PRAC2, GCRG224, PTCHD3, FAM111B, ASPG, KIF7,
SPMIP8, ZNF568, TOPAZ1, LHFPL3, CA13, CENPS, PICSAR, RBMY1D, ZKSCAN4, HMGA1P7, LINC00222, TBPL2, C10orf143, IFITM5, RPL13AP20, SBK1, TMIGD1, LINC02875, SNHG17, OGFRP1, FEZF1, GLIDR, LRRC26, CSAG3, IZUMO1R,
VHLL, FLT1P1, HELT, GDF6, MUC21, BRCA1P1, SHC4, COLCA1, TUSC8, LINC01567, TEX19, LINC01121, PAIP2B, ARLN, KLHL31, VLDLR-AS1, HACD4, TMEM215, HAPLN4, WDFY3-AS2, HOXB-AS3, ANKHD1-EIF4EBP3, POTEG, MIR1-1, MIR1-2,
MIR124-2, MIR124-3, MIR125B1, MIR135A1, MIR208A, MIR219A2, MIR9-2, MIR92A2, HPC4, TBC1D3C, CCL3L3, ASTL, LINC01555, TMEM41B, DBX2, CCDC88C, UNC13C, TRIM67, MARCHF11, NR2F1-AS1, CALHM6, LOC441204, ANKRD18B, NRARP, BECN2,
FOXB2, MIR302D, MIR325, MIR369, ERVK-7, HCG11, TRIM72, RBMXL1, CHAC2, FBXO47, MIR376A1, MIR380, A1BG-AS1, DEFB104B, LURAP1, SSX4B, CKMT1A, NBDY, BOLA2, MIR431, MIR412, MIR520F, MIR520A, MIR525, MIR523,
MIR518C, MIR520D, MIR522, ERVK-8, SNORA21, SNORD95, SLC7A11-AS1, NRON, LINC02912, ECSCR, SEPTIN7P2, CERNA2, BCRP1, SDHAF1, BCRP3, NR2F2-AS1, LINC02604, PIK3CD-AS1, EIF3J-DT, RPSAP11, PARP4P2, CCDC154, NAP1L6P, LINC00598, LINC00273,
GAS6-AS1, SPAG11A, PHLDB3, FUT2BP, ACTR3C, OCM, LGALS9C, SNORA23, SNORA2C, MSMP, SNORD116@, MIR549A, MIR557, MIR558, MIR559, MIR561, MIR563, MIR568, MIR569, MIR580, MIR602, MIR611, MIR620, MIR633, MIR636,
H2AC19, INS-IGF2, MIR656, MIR657, LINC00163, MAFIP, ANXA8L1, NUTM2A, MAGEA9B, LINC02027, DEFA1B, PCAT18, CDK11A, SPANXA2, UNC5B-AS1, TEX46, STXBP5-AS1, RGPD2, LINC01220, SNORD113-1, HAR1A, HAR1B, PRCD, MIR668, PWRN1,
RNA18SN5, SNORD105B, SNORD126, SNORD111B, TMEM170B, FMR1-AS1, MIR298, MIR891B, MIR875, MIR922, MIR934, MIR938, MIR509-3, MIR937, MIR365B, SLCO4A1-AS1, FUNDC2P4, WWTR1-AS1, GATA6-AS1, MAPT-AS1, KTN1-AS1, MATN1-AS1, SOD2-OT1, LINC00462, FGF13-AS1,
UBE2CP3, TFAP2A-AS1, RAB6C-AS1, LINC00887, SACK1A-AS1, DACOR1, AHI1-DT, ZNF717, ACTA2-AS1, CALML3-AS1, LINC01512, FCGR1CP, FAM99B, FILNC1, HBD, HPC7, LINC00426, TRV-CAC2-1, RAMP2-AS1, LINC00899, CMC4, GACAT2, TONSL-AS1, LINC01630, LINC00941,
LINC00173, LOXL1-AS1, LINC00630, LOC100288966, SLC25A25-AS1, MIR1200, MIR1265, MIR1276, MIR1470, MIR1287, MIR1914, MIR1292, MIR1537, MIR1249, MIR1205, MIR1299, MIR1269A, MIR1270, MIR1825, MIR1976, MIR1306, MIR1266, MIR1909, MIR1203, MIR1181,
MIR2110, MIR2053, MIR1238, MIR1226, MIR1268A, MIR1260A, MIR1281, MIR1304, MIR1197, MIR1323, MIR1208, MIR1267, MIR1251, DLG2-AS1, LINC00184, PCNA-AS1, SLC25A5-AS1, BCC2, MIR2278, MIR762, MIR764, MIR2276, ZBED6, MIR1273C, MIR3188,
MIR4316, MIR4301, MIR4306, MIR3148, MIR3120, MIR4288, MIR2861, MIR4261, MIR3189, MIR4326, MIR4284, MIR3178, MIR4324, MIR3151, MIR4282, MIR3138, MIR3196, IGLL5, MIR3646, MIR3658, MIR642B, MIR3916, MIR3941, MIR3923, MIR3928,
MIR3613, PCAT19, LINC00578, DCST1-AS1, OSER1-DT, SH3PXD2A-AS1, OTUD6B-AS1, LINC01426, LIFR-AS1, MRPS30-DT, LINC00629, TSPOAP1-AS1, MELTF-AS1, C8orf17, C1QTNF1-AS1, LINC01605, IDH1-AS1, TRIM52-AS1, LOC100507703, CENPS-CORT, NT5C1B-RDH14, CAHM, INMT-MINDY4, PMF1-BGLAP, RNASEK-C17orf49,
TMPOP2, ERVK-10, ERVK-9, ERVK-21, MIR4455, MIR4648, MIR4695, MIR4534, MIR4772, MIR4779, MIR4633, MIR4465, MIR4782, MIR4663, MIR4485, MIR4666A, MIR4664, MIR4493, MIR4484, MIR4794, MIR4638, MIR4451, MIR550A3, MIR4775, MIR4732,
MIR3064, MIR4427, MIR4443, MIR2682, MIR4497, MIR4656, MIR4429, MIR4488, MIR4446, MIR4423, MIR2392, LINC00702, SAMD9L, MIR5191, MIR664B, MIR5702, MIR5590, ERVK-25, ERVK-24, RB1-DT, DLEU7-AS1, EGFLAM-AS1, LINC00364, LINC00423, ST3GAL6-AS1,
ZNF385D-AS2, STARD13-AS, IQCJ-SCHIP1-AS1, TRERNA1, CTXND1, LINC01355, NPY4R2, FOXP4-AS1, TBC1D3G, LINC01939, NPTN-IT1, PTENP1-AS, LINC01111, ZNF451-AS1, HMMR-AS1, DARS1-AS1, PTCSC2, LINC01679, NALT1, LINC01537, LINC00993, B4GALT1-AS1, RASSF1-AS1, MIR6126, MIR6506,
MIR6775, MIR6869, MIR6872, MIR7702, MIR7978, MIR8073, MIR6807, MIR6893, MIR1199, MIR6868, MIR6875, MIR8084, LINC01152, ELF3-AS1, CSAG2, LOC102724250, TPTEP2-CSNK1E, CASC19, ABALON, HOTS, LINC01391, LINC01419, FOXC2-AS1, LINC02303, MYOSLID,
LINC01614, ERVK-19, LINC01980, FOXD1-AS1, NUTF2P3, H3P14, LOC107987281, SOX2-SRR2, DINOL, ERV3-1-ZNF117, SNORD138, LOC110013312, PANCR, BTG3-AS1, GPC3-AS1, TPM1-AS, GCASPC, LOC112543491, ZEBTR, MXLPO, NR4A1AS, H3P7, H3P24

Disease: Neoplasms
UMLS: C0027651
